regulation of plasma membrane repair
Macaca mulatta, Gene Ontology annotations

Any process that modulates the frequency, rate or extent of plasma membrane repair.

Identifier: GO:1905684
Parent terms: is a regulation of plasma membrane organization
Regulates: regulates plasma membrane repair
Aspect: biological process
Evidence codes: IEA electronic annotation

Genes annotated directly (3):
- MYH9 (myosin heavy chain 9): involved in, IEA
- TSPAN6 (tetraspanin 6): involved in, IEA
- RAB3A (RAB3A, member RAS oncogene family): involved in, IEA
